# Burning Mouth Syndrome

Organism: Homo sapiens
Source: Harmonizome dataset DisGeNET Gene-Disease Associations
Set type: disease
Association: gene-disease associations curated from genetic association studies
Measurement: genetic association by data aggregation from genome-wide association and other genetic association studies

Genes (25):
ACE ARTN ATF7IP CD14 CRP CST1 CXCL8 DRD2 IL10 IL13 IL1B IL2 IL6 KLK13 KRT7 MUC1 MUC7 NGF SCLY SLC6A4 TAC1 TAL1 TLR2 TNF TRPV1

Link: https://www.disgenet.org/browser/0/1/0/C0006430
